ZNF687 (Homo sapiens): relations recorded in MSigDB transcription factor motif sets

ZNF687 has its expression controlled by ATF2; ATF4; CEBPD; CREB1; E2F1; E2F4; E4F1; ELF1; ELK1; ESRRA; ETS1; ETS2; ETV4; ETV7; GABPA; GABPB1; GABPB2; HLF; MAZ; NF1; NFIL3; RB1; RORA; SP1; TFAP2C.
ZNF687 has its expression controlled by TFDP1; TFDP2; YY1.